Organism: Homo sapiens
Source: Enrichr library Rummagene transcription factors
Set type: gene sets mined from supplementary tables of open-access papers
Resource: https://rummagene.com/

Genes (21):
- CCN2 (cellular communication network factor 2)
- CEBPD (CCAAT enhancer binding protein delta)
- CRABP1 (cellular retinoic acid binding protein 1)
- CRIM1 (cysteine rich transmembrane BMP regulator 1)
- DUSP1 (dual specificity phosphatase 1)
- EGR1 (early growth response 1)
- FGF7 (fibroblast growth factor 7)
- FOS (Fos proto-oncogene, AP-1 transcription factor subunit)
- FOSB (FosB proto-oncogene, AP-1 transcription factor subunit)
- GADD45B (growth arrest and DNA damage inducible beta)
- IER2 (immediate early response 2)
- IGFBP5 (insulin like growth factor binding protein 5)
- JUN (Jun proto-oncogene, AP-1 transcription factor subunit)
- JUNB (JunB proto-oncogene, AP-1 transcription factor subunit)
- LRP1 (LDL receptor related protein 1)
- NTRK2 (neurotrophic receptor tyrosine kinase 2)
- TIMP1 (TIMP metallopeptidase inhibitor 1)
- TJP1 (tight junction protein 1)
- VCAM1 (vascular cell adhesion molecule 1)
- VIM (vimentin)
- ZFP36 (ZFP36 zinc finger CCCH-type)

Set: PMC9088131-13073 2022 1051 MOESM2 ESM.xlsx-MEN104 PC-GO BP Response To Endogenous Stimulus Ex IGFBP5 EGR1 VCAM1 EGR1
Study: PMC9088131
